Kinase: IKBKB (inhibitor of nuclear factor kappa B kinase subunit beta)
Species: Homo sapiens
Database: KEA3, Cheng.KSIN library
Content: kinase-substrate interactions compiled by Cheng and colleagues

Substrates (17):
BBC3, BCL10, CDKN2A, CYLD, DOK1, EIF2AK2, FOS, FOXO3, IKBKG, IRF3, IRS1, NFKB1, NFKBIA, REL, RELA, RPS3, TSC22D3
